Organism: Rattus norvegicus
Source: MSigDB C2, Enrichment Map gene sets
Note: members projected from human orthologs

Genes (8):
Pygl Tpi1l2 Pgm1 Mpi Khk Treh Lct Pygm

Pathway: BIOCARTA_FEEDER_PATHWAY
